# collagen fibril organization (GO:0030199)

Organism: Rattus norvegicus
Source: miEAA, GO Annotations indirect mature

microRNAs (2):
rno-miR-200a-3p, rno-miR-29b-3p
